Organism: Dictyostelium discoideum
Source: Gene Ontology annotations
Aspect: biological process
Evidence codes: IEA electronic annotation

Genes annotated directly (1):
- DDB_G0289961 (transmembrane protein): involved in, IEA

GO term: endoplasmic reticulum tubular network maintenance
The organization process that preserves the endoplasmic reticulum (ER) tubular network in a stable functional or structural state. The ER tubular network is the ER part that comprises the membranes with high curvature in cross-section.
Identifier: GO:0071788
Synonyms: ER tubular network maintenance
Parent terms: is a cellular component maintenance; is a endoplasmic reticulum tubular network organization
